# MP_ABNORMAL_PILLAR_CELL_MORPHOLOGY

Organism: Mus musculus
Source: MSigDB 2026.2.Mm, Mammalian Phenotype Ontology

any structural anomaly of the supporting cells that form the inner and outer walls of the tunnel in the organ of Corti

Members (20):
Adgrv1, Atp2b2, Cdkn1b, Cys1, Ercc6, Espn, Fgf20, Fgfr3, Gas2, Gata3, Ocm, Pax8, Pcdh15, Pou1f1, Pou4f3, Sod1, Spry2, Srrm4, Thrb, Tubb4b

Exact source: MP:0003825
